# oxoacid metabolic process

Organism: Pseudomonas aeruginosa PAO1
Source: Gene Ontology annotations
Aspect: biological process
Further genes annotated only to more specific terms: 499
Evidence codes: IEA electronic annotation

The chemical reactions and pathways involving any oxoacid; an oxoacid is a compound which contains oxygen, at least one other element, and at least one hydrogen bound to oxygen, and which produces a conjugate base by loss of positive hydrogen ion(s) (hydrons).

Genes annotated directly (1):
- leuC (3-isopropylmalate dehydratase large subunit): involved in, IEA

Identifier: GO:0043436
Synonyms: keto acid metabolic process; keto acid metabolism; ketoacid metabolic process; ketoacid metabolism; oxo acid metabolic process; oxo acid metabolism
Parent terms: is a small molecule metabolic process
Child terms with annotated genes: polyphosphate metabolic process (4); dodecyl sulfate metabolic process (1); organic phosphonate metabolic process (11); carboxylic acid metabolic process (474); nitrate metabolic process (10); 3'-phosphoadenosine 5'-phosphosulfate metabolic process (1)
